Organism: Homo sapiens
Source: GenCC gene-disease validity submissions

Genes (1):
- CYLD (CYLD lysine 63 deubiquitinase): definitive (autosomal dominant, Ambry Genetics); definitive (autosomal dominant, ClinGen) PMID:10835629 PMID:12917690; strong (autosomal dominant, Labcorp Genetics (formerly Invitae)) PMID:19462465

Disease: Brooke-Spiegler syndrome
Identifier: MONDO:0011512
